microRNA set: regulated exocytosis (GO:0045055)
Species: Homo sapiens
Database: miEAA, GO Annotations indirect mature

microRNAs (564):
hsa-miR-6877-5p, hsa-miR-297, hsa-miR-3941, hsa-miR-449b-3p, hsa-miR-29a-3p, hsa-miR-335-5p, hsa-miR-106b-5p, hsa-miR-6504-3p, hsa-miR-3689d, hsa-miR-642b-3p, hsa-miR-93-5p, hsa-miR-6085, hsa-miR-20b-5p, hsa-miR-1307-3p, hsa-miR-618, hsa-miR-509-3-5p, hsa-miR-342-5p, hsa-miR-302b-3p, hsa-miR-6780b-5p, hsa-miR-4763-5p, hsa-miR-3613-3p, hsa-miR-6731-5p, hsa-miR-374a-5p, hsa-miR-192-3p, hsa-miR-3923,
hsa-miR-4524b-3p, hsa-miR-8079, hsa-miR-1228-5p, hsa-miR-1229-3p, hsa-miR-629-3p, hsa-miR-4441, hsa-miR-1827, hsa-miR-567, hsa-miR-5001-3p, hsa-miR-4717-3p, hsa-miR-8085, hsa-miR-548an, hsa-miR-30b-5p, hsa-miR-509-5p, hsa-miR-7703, hsa-miR-4453, hsa-miR-527, hsa-miR-17-5p, hsa-miR-450a-1-3p, hsa-miR-487b-5p, hsa-miR-1294, hsa-miR-4703-3p, hsa-miR-19b-3p, hsa-miR-1193, hsa-miR-4672,
hsa-miR-3919, hsa-miR-92a-1-5p, hsa-miR-3689b-3p, hsa-miR-4430, hsa-miR-4310, hsa-miR-490-3p, hsa-miR-6788-5p, hsa-miR-5681a, hsa-miR-4327, hsa-miR-4258, hsa-miR-4710, hsa-miR-6783-5p, hsa-miR-5047, hsa-miR-6779-5p, hsa-miR-150-5p, hsa-miR-5193, hsa-miR-520g-3p, hsa-miR-6840-3p, hsa-miR-106a-3p, hsa-miR-552-3p, hsa-miR-6791-5p, hsa-miR-30c-1-3p, hsa-miR-665, hsa-miR-301b-3p, hsa-miR-4648,
hsa-miR-4747-5p, hsa-miR-3680-3p, hsa-miR-507, hsa-miR-302a-3p, hsa-miR-493-3p, hsa-miR-608, hsa-miR-1288-5p, hsa-miR-185-3p, hsa-miR-449a, hsa-miR-7106-5p, hsa-miR-585-5p, hsa-miR-4638-5p, hsa-miR-485-5p, hsa-miR-1244, hsa-let-7c-5p, hsa-miR-324-5p, hsa-miR-6817-5p, hsa-miR-4728-5p, hsa-miR-4520-3p, hsa-miR-4478, hsa-miR-30a-3p, hsa-miR-6807-3p, hsa-miR-17-3p, hsa-miR-6893-5p, hsa-miR-1184,
hsa-let-7f-5p, hsa-miR-3650, hsa-miR-4688, hsa-miR-557, hsa-miR-8485, hsa-miR-421, hsa-miR-6516-5p, hsa-miR-525-5p, hsa-miR-6511a-3p, hsa-miR-31-5p, hsa-miR-1237-5p, hsa-miR-411-3p, hsa-miR-3180-3p, hsa-miR-6890-3p, hsa-miR-4691-5p, hsa-miR-6804-5p, hsa-miR-3136-3p, hsa-miR-4485-5p, hsa-miR-640, hsa-miR-7854-3p, hsa-miR-4267, hsa-miR-542-3p, hsa-miR-3169, hsa-miR-6727-5p, hsa-miR-3652,
hsa-miR-3666, hsa-miR-617, hsa-miR-182-5p, hsa-miR-4538, hsa-miR-3689a-3p, hsa-miR-4786-5p, hsa-miR-599, hsa-miR-107, hsa-miR-6847-5p, hsa-miR-1908-5p, hsa-miR-487a-5p, hsa-miR-338-3p, hsa-miR-6780a-5p, hsa-miR-5196-5p, hsa-miR-6821-3p, hsa-miR-4492, hsa-miR-6720-5p, hsa-miR-5589-5p, hsa-miR-6887-3p, hsa-miR-34a-5p, hsa-miR-320a-3p, hsa-miR-6867-3p, hsa-miR-216b-3p, hsa-miR-1321, hsa-miR-101-3p,
hsa-miR-6077, hsa-miR-4764-5p, hsa-miR-3191-3p, hsa-miR-6879-3p, hsa-miR-423-5p, hsa-miR-7113-3p, hsa-miR-302c-3p, hsa-miR-3187-5p, hsa-miR-612, hsa-miR-5691, hsa-miR-642a-3p, hsa-miR-6784-3p, hsa-miR-595, hsa-miR-6760-3p, hsa-miR-544a, hsa-miR-520b-3p, hsa-miR-1304-3p, hsa-miR-4701-3p, hsa-miR-6513-3p, hsa-miR-8070, hsa-miR-4769-3p, hsa-miR-6738-3p, hsa-miR-6749-3p, hsa-let-7b-5p, hsa-miR-1912-3p,
hsa-miR-4270, hsa-miR-3124-3p, hsa-miR-4727-5p, hsa-miR-4498, hsa-miR-4793-3p, hsa-miR-4330, hsa-miR-23b-3p, hsa-miR-4664-5p, hsa-miR-6790-3p, hsa-miR-324-3p, hsa-miR-513c-5p, hsa-miR-1227-3p, hsa-miR-6789-3p, hsa-miR-3929, hsa-miR-1305, hsa-miR-196a-3p, hsa-miR-7150, hsa-miR-3942-3p, hsa-miR-603, hsa-miR-660-5p, hsa-miR-597-3p, hsa-miR-1343-5p, hsa-miR-1296-5p, hsa-miR-21-5p, hsa-miR-24-3p,
hsa-miR-4685-3p, hsa-miR-3153, hsa-miR-6762-3p, hsa-miR-4252, hsa-miR-7157-5p, hsa-miR-4651, hsa-miR-6776-3p, hsa-miR-520c-3p, hsa-miR-34c-5p, hsa-miR-5701, hsa-miR-520d-3p, hsa-miR-615-3p, hsa-miR-4729, hsa-miR-548aw, hsa-miR-6881-3p, hsa-miR-1285-3p, hsa-miR-4722-5p, hsa-miR-4654, hsa-miR-3691-5p, hsa-miR-519d-3p, hsa-miR-4668-5p, hsa-miR-5572, hsa-miR-3117-5p, hsa-miR-4314, hsa-miR-6743-5p,
hsa-miR-6855-5p, hsa-miR-660-3p, hsa-miR-4329, hsa-miR-26b-5p, hsa-miR-6806-5p, hsa-miR-519b-3p, hsa-miR-6884-5p, hsa-miR-223-3p, hsa-miR-6834-3p, hsa-miR-4731-5p, hsa-miR-7154-3p, hsa-miR-5571-5p, hsa-miR-3194-3p, hsa-miR-3129-5p, hsa-miR-92a-3p, hsa-miR-186-3p, hsa-miR-548au-3p, hsa-miR-3150a-3p, hsa-miR-4735-5p, hsa-miR-6511b-3p, hsa-miR-4271, hsa-miR-6814-5p, hsa-miR-3184-5p, hsa-miR-520a-5p, hsa-miR-4759,
hsa-miR-30d-3p, hsa-miR-658, hsa-miR-195-5p, hsa-miR-3681-5p, hsa-miR-6792-3p, hsa-miR-4257, hsa-miR-106a-5p, hsa-miR-5589-3p, hsa-miR-361-3p, hsa-miR-6730-3p, hsa-miR-6787-5p, hsa-miR-4287, hsa-miR-4695-3p, hsa-miR-9-5p, hsa-miR-2681-5p, hsa-miR-6739-5p, hsa-miR-3143, hsa-miR-762, hsa-miR-302c-5p, hsa-miR-4488, hsa-miR-125a-3p, hsa-miR-196a-5p, hsa-miR-25-5p, hsa-miR-873-5p, hsa-miR-647,
hsa-miR-4725-3p, hsa-miR-7160-5p, hsa-miR-6513-5p, hsa-miR-4704-5p, hsa-miR-4756-5p, hsa-miR-219b-3p, hsa-miR-6500-3p, hsa-miR-4697-3p, hsa-miR-4438, hsa-miR-6821-5p, hsa-miR-30e-5p, hsa-miR-4474-3p, hsa-miR-766-3p, hsa-miR-6754-5p, hsa-miR-6737-5p, hsa-miR-6815-3p, hsa-miR-6868-5p, hsa-miR-7155-3p, hsa-miR-325, hsa-miR-15b-5p, hsa-miR-450b-5p, hsa-miR-4796-3p, hsa-miR-6509-5p, hsa-miR-7151-3p, hsa-miR-4779,
hsa-miR-6507-5p, hsa-miR-3158-5p, hsa-miR-661, hsa-miR-4276, hsa-miR-4772-3p, hsa-miR-590-3p, hsa-miR-5688, hsa-miR-520e-3p, hsa-miR-6799-5p, hsa-miR-466, hsa-miR-5590-3p, hsa-miR-6499-3p, hsa-miR-6734-3p, hsa-miR-205-5p, hsa-miR-3149, hsa-miR-199b-3p, hsa-miR-329-3p, hsa-miR-1247-3p, hsa-miR-504-3p, hsa-miR-372-3p, hsa-miR-6865-3p, hsa-miR-6794-5p, hsa-miR-6832-3p, hsa-miR-936, hsa-miR-3125,
hsa-miR-3925-5p, hsa-miR-4514, hsa-miR-3145-3p, hsa-miR-302f, hsa-miR-545-3p, hsa-miR-5088-3p, hsa-miR-495-3p, hsa-miR-6856-5p, hsa-miR-604, hsa-miR-5008-5p, hsa-miR-4697-5p, hsa-miR-375-3p, hsa-miR-6808-5p, hsa-miR-6818-5p, hsa-miR-5001-5p, hsa-miR-4709-3p, hsa-miR-4745-5p, hsa-miR-520h, hsa-miR-1910-3p, hsa-miR-4495, hsa-miR-4797-5p, hsa-miR-484, hsa-miR-6716-5p, hsa-miR-4649-3p, hsa-miR-331-5p,
hsa-miR-6511a-5p, hsa-miR-4707-3p, hsa-miR-455-3p, hsa-miR-3122, hsa-miR-1245a, hsa-miR-939-5p, hsa-miR-6807-5p, hsa-miR-663a, hsa-miR-9500, hsa-miR-140-3p, hsa-miR-4524a-3p, hsa-miR-1913, hsa-miR-148a-3p, hsa-miR-4432, hsa-miR-155-5p, hsa-miR-130a-3p, hsa-miR-30e-3p, hsa-miR-3170, hsa-miR-2467-3p, hsa-miR-526b-3p, hsa-miR-6758-5p, hsa-miR-379-3p, hsa-miR-6883-5p, hsa-miR-5190, hsa-miR-92b-5p,
hsa-miR-103a-3p, hsa-miR-6813-5p, hsa-miR-5006-3p, hsa-miR-362-3p, hsa-miR-4716-3p, hsa-miR-10b-3p, hsa-miR-6733-5p, hsa-miR-140-5p, hsa-miR-548ah-5p, hsa-miR-3614-5p, hsa-miR-5696, hsa-miR-3913-5p, hsa-miR-30a-5p, hsa-miR-6862-3p, hsa-miR-3180-5p, hsa-miR-3064-3p, hsa-miR-3135b, hsa-miR-1306-5p, hsa-miR-1262, hsa-miR-6812-5p, hsa-miR-1273h-5p, hsa-miR-149-5p, hsa-miR-519a-3p, hsa-miR-520a-3p, hsa-miR-204-5p,
hsa-miR-8083, hsa-miR-4311, hsa-miR-627-3p, hsa-miR-513b-3p, hsa-miR-197-3p, hsa-miR-7156-3p, hsa-miR-130b-3p, hsa-miR-4433a-3p, hsa-miR-30d-5p, hsa-miR-6736-3p, hsa-miR-380-3p, hsa-miR-6757-5p, hsa-miR-194-5p, hsa-miR-6805-3p, hsa-miR-211-5p, hsa-miR-3178, hsa-miR-508-5p, hsa-miR-6871-5p, hsa-miR-6507-3p, hsa-miR-3196, hsa-miR-20a-5p, hsa-miR-199a-3p, hsa-miR-6776-5p, hsa-miR-4739, hsa-miR-4446-5p,
hsa-miR-138-2-3p, hsa-miR-6512-3p, hsa-miR-1249-3p, hsa-miR-4767, hsa-miR-3689c, hsa-miR-7-1-3p, hsa-miR-124-3p, hsa-miR-16-5p, hsa-miR-4713-5p, hsa-miR-1255b-2-3p, hsa-miR-4692, hsa-miR-4295, hsa-miR-425-5p, hsa-miR-6741-3p, hsa-miR-130b-5p, hsa-miR-7977, hsa-miR-15b-3p, hsa-miR-3180, hsa-miR-4522, hsa-miR-193b-3p, hsa-miR-615-5p, hsa-miR-6800-3p, hsa-miR-6859-5p, hsa-miR-4769-5p, hsa-miR-3609,
hsa-miR-302e, hsa-miR-3664-5p, hsa-miR-3916, hsa-miR-1-3p, hsa-miR-7-5p, hsa-miR-331-3p, hsa-miR-4486, hsa-miR-1286, hsa-miR-6785-5p, hsa-miR-6747-5p, hsa-miR-1301-3p, hsa-miR-623, hsa-miR-1295b-5p, hsa-miR-301a-3p, hsa-miR-6795-5p, hsa-miR-142-5p, hsa-miR-15a-5p, hsa-miR-519c-3p, hsa-miR-512-3p, hsa-miR-486-3p, hsa-miR-4537, hsa-miR-1233-5p, hsa-miR-6778-5p, hsa-miR-6860, hsa-miR-4731-3p,
hsa-miR-3679-3p, hsa-miR-5693, hsa-miR-4482-5p, hsa-miR-887-5p, hsa-miR-30c-2-3p, hsa-miR-6787-3p, hsa-miR-940, hsa-miR-671-5p, hsa-miR-192-5p, hsa-miR-3940-3p, hsa-miR-6825-5p, hsa-miR-154-5p, hsa-miR-4481, hsa-miR-217-5p, hsa-miR-3065-3p, hsa-miR-5100, hsa-miR-222-5p, hsa-miR-7852-3p, hsa-miR-6816-5p, hsa-miR-4801, hsa-miR-514b-5p, hsa-miR-584-3p, hsa-miR-132-5p, hsa-miR-410-3p, hsa-miR-759,
hsa-miR-7845-5p, hsa-miR-518a-5p, hsa-miR-4457, hsa-miR-370-5p, hsa-miR-149-3p, hsa-miR-1234-3p, hsa-miR-329-5p, hsa-miR-3130-5p, hsa-miR-30c-5p, hsa-miR-378g, hsa-miR-4768-3p, hsa-miR-29b-3p, hsa-miR-373-3p, hsa-miR-454-3p, hsa-miR-7-2-3p, hsa-miR-139-3p, hsa-miR-6501-3p, hsa-miR-485-3p, hsa-miR-215-5p, hsa-miR-93-3p, hsa-miR-6887-5p, hsa-miR-122-5p, hsa-miR-6872-3p, hsa-miR-4667-3p, hsa-miR-6742-3p,
hsa-miR-451b, hsa-miR-4316, hsa-miR-1205, hsa-miR-4696, hsa-miR-744-3p, hsa-miR-432-3p, hsa-miR-6867-5p, hsa-miR-5189-5p, hsa-miR-6819-5p, hsa-miR-6849-3p, hsa-miR-96-5p, hsa-miR-4418, hsa-miR-877-3p, hsa-miR-4635, hsa-miR-449b-5p, hsa-miR-6758-3p, hsa-miR-299-5p, hsa-miR-1271-5p, hsa-miR-6763-5p, hsa-miR-539-3p, hsa-miR-5698, hsa-miR-29c-3p, hsa-miR-4308, hsa-miR-4775, hsa-miR-5197-3p,
hsa-miR-3117-3p, hsa-miR-4755-5p, hsa-miR-129-5p, hsa-miR-4292, hsa-miR-143-5p, hsa-miR-7107-5p, hsa-miR-4284, hsa-miR-6736-5p, hsa-miR-6851-5p, hsa-miR-302d-3p, hsa-miR-3175, hsa-miR-6849-5p, hsa-miR-30b-3p, hsa-miR-98-5p
